compound 1a [PMID: 18573659]
Homo sapiens, Probes & Drugs

Targets (11):
- CYP3A4 (cytochrome P450 family 3 subfamily A member 4): inhibitor; biochemical pActivity 5.72
- HTR1D (5-hydroxytryptamine receptor 1D): biochemical pActivity 6.85
- HTR2C (5-hydroxytryptamine receptor 2C): biochemical pActivity 7.07
- CYP3A43 (cytochrome P450 family 3 subfamily A member 43): biochemical pActivity 5.72
- HTR1A (5-hydroxytryptamine receptor 1A): biochemical pActivity 7.42
- HTR2B (5-hydroxytryptamine receptor 2B): biochemical pActivity 6.85
- HTR1F (5-hydroxytryptamine receptor 1F): biochemical pActivity 5.14
- CYP2D6 (cytochrome P450 family 2 subfamily D member 6 (gene/pseudogene)): biochemical pActivity 5.66
- HTR6 (5-hydroxytryptamine receptor 6): biochemical pActivity 5.39
- DRD2 (dopamine receptor D2): biochemical pActivity 7.0
- UTS2R (urotensin 2 receptor): antagonist; biochemical pActivity 8.4; cellular pActivity 8.4
